microRNA set: Klhdc8a
Species: Mus musculus
Database: miEAA, miRTarBase mature

microRNAs (1):
mmu-miR-297a-5p
